regulation of lipid biosynthetic process
Canis lupus familiaris, Gene Ontology annotations

Any process that modulates the frequency, rate or extent of the chemical reactions and pathways resulting in the formation of lipids.

Identifier: GO:0046890
Synonyms: regulation of lipid anabolism; regulation of lipid biosynthesis; regulation of lipid formation; regulation of lipid synthesis; regulation of lipogenesis
Parent terms: is a regulation of biosynthetic process; is a regulation of lipid metabolic process
Regulates: regulates lipid biosynthetic process
Child terms with annotated genes: regulation of triglyceride biosynthetic process (7); regulation of fatty acid biosynthetic process (25); positive regulation of lipid biosynthetic process (44); regulation of steroid biosynthetic process (32); negative regulation of lipid biosynthetic process (22); regulation of phospholipid biosynthetic process (5); regulation of sphingolipid biosynthetic process (11); regulation of diacylglycerol biosynthetic process (1)
Aspect: biological process
Evidence codes: IBA biological aspect of ancestor; IEA electronic annotation

Genes annotated directly (3):
- MID1IP1 (MID1 interacting protein 1): involved in, IBA; IEA
- PCK1 (phosphoenolpyruvate carboxykinase 1): involved in, IEA
- THRSP (thyroid hormone responsive): involved in, IBA; IEA

Further genes annotated to more specific terms (82):
ABCD1, ABCD2, ABCG4, ABHD6, ANGPTL4, APOA4, APOA5, APOC2, APOE, AQP8, AVIL, BGLAP, BRCA1, C3, CGA, CLCN2, CNEP1R1, CTDNEP1, CYP7A1, DCAF5, DGKQ, EGR1, ELOVL5, ENPP7, ERLIN1,
ERLIN2, FAM120A, FANCD2OS, FGF1, FGF19, FGFR4, GIP, GLTP, GNAI1, GPER1, H6PD, HTR2B, HTR2C, IFNG, IL1B, KIF12, LPCAT3, MAPK1, MARCHF6, MBTPS2, MLXIPL, MTOR, NME1, NR1D1, NR1H4,
ORMDL1, ORMDL2, ORMDL3, PAQR3, PAQR4, PDGFB, PDK4, PIBF1, PLA2G3, PLA2G6, PLAA, PLCH2, PLIN5, PRKACA, PRKCD, PROX1, SCAP, SIK1, SIRT3, SIRT4, SLC45A3, SNAI1, SNAI2, SPHK1, SPHK2,
STAR, STARD4, TMX1, TNF, TRIB3, UBR4, WDTC1
